Phenotype: normal growth on papulacandin B
Species: Schizosaccharomyces pombe
Database: PomBase single-locus phenotype annotations
Description: A phenotype in which vegetative cell population growth is normal (i.e. indistinguishable from wild type) in a medium containing papulacandin B.
Identifier: FYPO:0001075
Synonyms: normal cell population growth in presence of papulacandin B; normal cell population growth on papulacandin B; normal vegetative cell population growth on papulacandin B
Parent terms: is a normal vegetative cell population growth

Genes whose perturbation gives this phenotype (4):
- bgs2 (spore wall 1,3-beta-glucan synthase catalytic subunit Bgs2): bgs2::his3 (disruption, Null, cell growth assay) PMID:11069657; bgs2+ (wild_type, Overexpression, cell growth assay) PMID:11069657
- chs1 (chitin synthase I): chs1delta (deletion, cell growth assay) PMID:10632879
- rho1 (Rho family GTPase Rho1): rho1-V39T (amino_acid_mutation, Overexpression, cell growth assay) PMID:9372443
- bgs1 (primary septum and spore wall linear 1,3-beta-glucan synthase catalytic subunit Bgs1): cps1-12 (unknown, Not assayed or wild type, cell growth assay) PMID:9401022
